Organism: Xenopus laevis
Source: Alliance of Genome Resources disease annotations
Evidence codes: IEA electronic annotation

Associated genes (2):
- slc6a19.S (solute carrier family 6 (neutral amino acid transporter), member 19 S homeolog): implicated via orthology, IEA based on SLC6A19 (Hsa)
- slc6a19.L (solute carrier family 6 (neutral amino acid transporter), member 19 L homeolog): implicated via orthology, IEA based on SLC6A19 (Hsa)

Disease: Hartnup disease
An amino acid metabolic disorder that is caused by abnormalities of the renal tubules and is characterized especially by aminoaciduria involving only monocarboxylic monoamines, a dry red scaly rash, and episodic muscular incoordination due to the effects of the disease on the cerebellum.
Identifier: DOID:1060
Synonyms: aminoaciduria, Hartnup type; deficiency of tryptophan oxygenase; Hartnup disorder; HND; neutral 1 amino acid transport defect; neutral amino acids transport disorder
Parent terms: is a Renal Aminoacidurias; is a Metabolic Brain Diseases, Inborn; is a Amino Acid Transport Disorders, Inborn; is a amino acid metabolic disorder
